Gene set: positive regulation of cellular respiration
Species: Homo sapiens
Database: Harmonizome dataset GO Biological Process Annotations 2023
Description: Any process that activates or increases the frequency, rate or extent of cellular respiration. (Gene Ontology, GO_1901857)
Link: http://amigo.geneontology.org/amigo/term/GO_1901857
Set type: biological process
Association: gene-biological process associations from curated gene annotations
Measurement: association by literature curation

Genes (11):
IL4, IL10RB, PRELID1, IFNLR1, IFNG, PINK1, ISCU, IFNAR1, PARK7, NUPR1, VCP
